Organism: Mus musculus
Source: miEAA, miRWalk GO mature

microRNAs (13):
mmu-miR-223-3p, mmu-miR-132-3p, mmu-miR-190a-5p, mmu-miR-19b-3p, mmu-miR-9-5p, mmu-mir-132, mmu-miR-17-5p, mmu-miR-15a-5p, mmu-miR-324-3p, mmu-miR-425-5p, mmu-miR-297a-5p, mmu-miR-26a-5p, mmu-miR-340-5p

microRNA set: GO0004402 histone acetyltransferase activity
